Organism: Homo sapiens
Source: miEAA, miRPathDB GO Biological process mature

microRNAs (3):
- hsa-miR-1-3p
- hsa-miR-378a-3p
- hsa-miR-92a-1-5p

microRNA set: DNA-templated transcription termination
